# sodium:proton antiporter activity

Organism: Caenorhabditis elegans
Source: Gene Ontology annotations
Aspect: molecular function
Evidence codes: IBA biological aspect of ancestor; IEA electronic annotation; IMP mutant phenotype; NAS non-traceable author statement

Enables the transfer of a solute or solutes from one side of a membrane to the other according to the reaction: Na+(out) + H+(in) = Na+(in) + H+(out).

Genes annotated directly (2):
- nhx-2 (Na(+)/H(+) exchanger protein 2): enables, IMP PMID:12939266; IEA; IBA
- nhx-9 (putative Na(+)/H(+) antiporter nhx-9): enables, NAS PMID:8382340; IEA; IBA

Genes annotated directly: enables, IEA; IBA (6):
M02D8.3, nhx-1, nhx-3, nhx-5, nhx-6, pbo-4

Identifier: GO:0015385
Synonyms: sodium/hydrogen antiporter activity; sodium:hydrogen antiporter activity; sodium:hydrogen exchange activity; sodium:hydrogen exchanger
Parent terms: is a sodium ion transmembrane transporter activity; is a metal cation:proton antiporter activity
